Cancer Cell Stomach Human
Homo sapiens, Enrichr library CellMarker 2024

Set type: marker genes of a cell type
Resource: http://bio-bigdata.hrbmu.edu.cn/CellMarker/

Genes (14):
ARID1A, BIRC5, CDH17, CDK1, CEACAM5, COL3A1, EPCAM, KRAS, MKI67, MUC16, NOTCH1, PDGFRB, SMARCB1, TP53
